Transcription factor: Erg (ETS transcription factor) (part 4 of 4)
Species: Mus musculus
Database: TFLink, small- and large-scale evidence

Targets, continued:
Sgcb, Sgce, Sgf29, Sgip1, Sgk1, Sgk3, Sgms1, Sgms2, Sgo1, Sgo2, Sgpl1, Sgpp1, Sgsh, Sgsm1, Sgsm2, Sgsm3, Sgta, Sgtb, Sh2b1, Sh2b2, Sh2b3, Sh2d1b1, Sh2d2a, Sh2d3c, Sh2d4b,
Sh2d5, Sh2d6, Sh3bgrl, Sh3bgrl2, Sh3bgrl3, Sh3bp1, Sh3bp2, Sh3bp4, Sh3bp5, Sh3bp5l, Sh3d19, Sh3gl1, Sh3gl2, Sh3glb1, Sh3glb2, Sh3kbp1, Sh3pxd2a, Sh3pxd2b, Sh3rf1, Sh3rf2, Sh3tc1, Sh3tc2, Sh3yl1, Shank1, Shank2,
Shank3, Sharpin, Shb, Shc1, Shc3, Shc4, Shcbp1, Shcbp1l, Shd, She, Shf, Shfl, Shisa2, Shisa3, Shisa5, Shisa7, Shisal2a, Shkbp1, Shld1, Shld2, Shmt1, Shoc2, Shox2, Shprh, Shq1,
Shroom1, Shroom2, Shroom3, Shroom4, Shtn1, Siae, Siah1a, Siah1b, Siah2, Sidt1, Sidt2, Sigirr, Siglec1, Siglece, Siglech, Sigmar1, Sik1, Sik2, Sik3, Sike1, Sil1, Sim2, Simc1, Sin3a, Sin3b,
Sinhcaf, Sipa1, Sipa1l1, Sipa1l3, Sir2l1, Siral2, Sirpa, Sirpd, Sirt1, Sirt2, Sirt3, Sirt4, Sirt6, Sirt7, Siva1, Six1, Six2, Six3, Six4, Six5, Ska1, Ska3, Skap1, Skap2, Ski,
Skic2, Skic3, Skic8, Skil, Skp1, Skp2, Sla, Sla2, Slain1, Slain2, Slamf1, Slamf9, Slbp, Slc10a3, Slc10a4, Slc10a4-ps, Slc10a5, Slc10a6, Slc10a7, Slc11a1, Slc11a2, Slc12a2, Slc12a4, Slc12a5, Slc12a6,
Slc12a7, Slc12a8, Slc12a9, Slc13a1, Slc13a2, Slc14a1, Slc15a2, Slc15a3, Slc15a4, Slc16a1, Slc16a10, Slc16a11, Slc16a12, Slc16a13, Slc16a14, Slc16a3, Slc16a4, Slc16a5, Slc16a6, Slc16a9, Slc17a3, Slc17a5, Slc17a9, Slc18a1, Slc18a2,
Slc18b1, Slc19a1, Slc19a2, Slc1a1, Slc1a2, Slc1a4, Slc1a5, Slc20a1, Slc22a1, Slc22a14, Slc22a15, Slc22a17, Slc22a21, Slc22a23, Slc22a3, Slc22a4, Slc22a5, Slc23a1, Slc23a2, Slc23a4, Slc24a3, Slc24a4, Slc24a5, Slc25a1, Slc25a10,
Slc25a11, Slc25a12, Slc25a13, Slc25a14, Slc25a15, Slc25a16, Slc25a17, Slc25a19, Slc25a20, Slc25a21, Slc25a22, Slc25a23, Slc25a25, Slc25a26, Slc25a27, Slc25a28, Slc25a29, Slc25a3, Slc25a30, Slc25a31, Slc25a32, Slc25a35, Slc25a36, Slc25a38, Slc25a39,
Slc25a4, Slc25a40, Slc25a42, Slc25a43, Slc25a44, Slc25a45, Slc25a46, Slc25a48, Slc25a5, Slc25a51, Slc25a53, Slc26a11, Slc26a2, Slc26a3, Slc26a6, Slc26a8, Slc26a9, Slc27a2, Slc27a3, Slc27a4, Slc28a2, Slc29a1, Slc29a2, Slc29a3, Slc2a1,
Slc2a10, Slc2a3, Slc2a5, Slc2a6, Slc2a8, Slc2a9, Slc30a1, Slc30a10, Slc30a2, Slc30a3, Slc30a4, Slc30a5, Slc30a6, Slc30a7, Slc30a9, Slc31a1, Slc31a2, Slc33a1, Slc33a2, Slc34a3, Slc35a1, Slc35a2, Slc35a3, Slc35a4, Slc35a5,
Slc35b1, Slc35b2, Slc35b3, Slc35b4, Slc35c1, Slc35d1, Slc35d2, Slc35d3, Slc35e1, Slc35e2, Slc35e3, Slc35e4, Slc35f5, Slc35f6, Slc35g1, Slc35h1, Slc36a1, Slc36a4, Slc37a1, Slc37a2, Slc37a3, Slc38a1, Slc38a10, Slc38a12, Slc38a2,
Slc38a6, Slc38a7, Slc38a9, Slc39a1, Slc39a10, Slc39a11, Slc39a13, Slc39a14, Slc39a3, Slc39a4, Slc39a6, Slc39a7, Slc39a8, Slc39a9, Slc3a2, Slc40a1, Slc41a1, Slc41a2, Slc41a3, Slc43a1, Slc43a2, Slc43a3, Slc44a1, Slc44a2, Slc44a3,
Slc45a3, Slc45a4, Slc46a3, Slc48a1, Slc49a3, Slc49a4, Slc4a11, Slc4a1ap, Slc4a2, Slc4a3, Slc4a4, Slc4a5, Slc4a7, Slc4a8, Slc50a1, Slc52a2, Slc52a3, Slc5a1, Slc5a11, Slc5a3, Slc5a5, Slc5a6, Slc5a9, Slc60a1, Slc60a2a,
Slc60a2b, Slc60a2c, Slc61a1, Slc66a1, Slc66a2, Slc66a3, Slc67a1, Slc67a2, Slc68a1, Slc68a2, Slc6a12, Slc6a14, Slc6a15, Slc6a2, Slc6a20a, Slc6a21, Slc6a4, Slc6a6, Slc6a9, Slc71a2, Slc72a1, Slc75a1, Slc7a1, Slc7a10, Slc7a11,
Slc7a14, Slc7a15, Slc7a4, Slc7a5, Slc7a6, Slc7a6os, Slc7a7, Slc7a8, Slc7a9, Slc8b1, Slc9a1, Slc9a2, Slc9a5, Slc9a7, Slc9a8, Slc9a9, Slc9b1, Slc9b2, Slc9d1, Slco1a5, Slco1a7, Slco2a1, Slco2b1, Slco3a1, Slco4a1,
Slco4c1, Slco5a1, Slf1, Slf2, Slfn14, Slfn2, Slfn3, Slfn4, Slfn5, Slfn9, Slirp, Slit2, Slitrk2, Slitrk5, Slitrk6, Slk, Slmap, Slpi, Sltm, Slu7, Slx1b, Slx4, Slx4ip, Slx9, Smad1,
Smad2, Smad3, Smad4, Smad5, Smad6, Smad7, Smad9, Smagp, Smap1, Smap2, Smarca4, Smarca5, Smarcad1, Smarcal1, Smarcb1, Smarcc1, Smarcc2, Smarcd1, Smarcd2, Smarcd3, Smarce1, Smc1a, Smc2, Smc3, Smc4,
Smc5, Smc6, Smchd1, Smcr8, Smdt1, Smg1, Smg5, Smg6, Smg7, Smg8, Smg9, Smim1, Smim10l1, Smim11, Smim12, Smim13, Smim14, Smim15, Smim17, Smim19, Smim20, Smim22, Smim24, Smim26, Smim29,
Smim3, Smim30, Smim31, Smim33, Smim35, Smim7, Smim8, Smn1, Smndc1, Smoc2, Smox, Smpd1, Smpd2, Smpd3, Smpd4, Smpd5, Smpdl3a, Smpdl3b, Sms, Smtn, Smtnl2, Smu1, Smurf1, Smurf2, Smyd2,
Smyd3, Smyd4, Smyd5, Snai1, Snai2, Snai3, Snap23, Snap29, Snap47, Snapc1, Snapc2, Snapc3, Snapc4, Snapc5, Snapin, Sncb, Snd1, Sned1, Snf8, Snhg16, Snip1, Snn, Snrk, Snrnp200, Snrnp25,
Snrnp27, Snrnp35, Snrnp40, Snrnp48, Snrnp70, Snrpa, Snrpa1, Snrpb, Snrpb2, Snrpc, Snrpd1, Snrpd2, Snrpd3, Snrpe, Snrpf, Snrpg, Sntb2, Sntg1, Sntg2, Snu13, Snupn, Snw1, Snx1, Snx10, Snx11,
Snx12, Snx13, Snx14, Snx15, Snx16, Snx17, Snx18, Snx19, Snx2, Snx20, Snx21, Snx24, Snx25, Snx27, Snx29, Snx3, Snx30, Snx32, Snx33, Snx4, Snx5, Snx6, Snx7, Snx8, Snx9,
Soat1, Soat2, Socs1, Socs2, Socs3, Socs4, Socs5, Socs6, Socs7, Sod1, Sod2, Sod3, Son, Sorbs1, Sorbs2, Sorbs3, Sorcs2, Sord, Sorl1, Sort1, Sos1, Sos2, Sowaha, Sowahb, Sowahc,
Sox12, Sox13, Sox17, Sox21, Sox6, Sox7, Sox8, Sox9, Sp1, Sp100, Sp110, Sp140l2, Sp2, Sp3, Sp4, Sp5, Sp6, Sp8, Spa17, Spaar, Spaca6, Spaca9, Spag1, Spag11, Spag16,
Spag17, Spag4, Spag5, Spag6, Spag7, Spag9, Sparc, Spart, Spast, Spata1, Spata13, Spata17, Spata18, Spata2, Spata24, Spata2l, Spata3, Spata31d1e, Spata31e2, Spata32, Spata33, Spata6, Spata6l, Spata7, Spats1,
Spats2, Spats2l, Spc24, Spc25, Spcs1, Spcs2, Spcs3, Spdef, Spdl1, Spdya, Spdye4a, Spdye4b, Specc1, Specc1l, Spef1l, Spef2, Speg, Spg11, Spg21, Spg7, Sphk1, Sphk2, Spi1, Spice1, Spidr,
Spin1, Spin2c, Spin4, Spindoc, Spink1, Spink10, Spink2, Spink4, Spink8, Spint1, Spint2, Spire2, Spmap2l, Spmip2, Spmip7, Spn, Spns1, Spns2, Spns3, Spo11, Spock1, Spop, Spopl, Spout1, Spp1,
Sppl2a, Sppl2b, Sppl2c, Sppl3, Spr, Spred1, Spred2, Spred3, Spring1, Sprn, Sprr1a, Sprtn, Spry1, Spry2, Spry4, Spryd3, Spryd4, Spryd7, Spsb1, Spsb2, Spsb3, Spsb4, Spta1, Sptan1, Sptb,
Sptbn1, Sptbn4, Sptlc1, Sptlc2, Sptssa, Sptssb, Spty2d1, Sqle, Sqor, Sra1, Srarp, Srbd1, Src, Srcap, Srcin1, Srd5a1, Srd5a3, Srebf1, Srebf2, Srek1ip1, Srf, Srfbp1, Srgap1, Srgap2, Srgap3,
Srgn, Sri, Srl, Srm, Srms, Srp14, Srp19, Srp68, Srp72, Srp9, Srpk1, Srpk2, Srpra, Srr, Srrd, Srrm1, Srrm2, Srrm3, Srrt, Srsf1, Srsf10, Srsf11, Srsf2, Srsf3, Srsf4,
Srsf5, Srsf6, Srsf7, Srsf9, Srxn1, Ss18, Ss18l1, Ss18l2, Ssb, Ssbp1, Ssbp2, Ssbp3, Ssbp4, Ssc4d, Ssh1, Ssh2, Ssh3, Ssmem1, Ssna1, Sspn, Sspo, Ssr1, Ssr2, Ssr3, Ssr4,
Ssrp1, Sstr5, Ssu72, Ssx2ip, St13, St14, St18, St3gal2, St3gal3, St3gal4, St3gal5, St3gal6, St6gal1, St6galnac2, St6galnac3, St6galnac4, St6galnac6, St7, St7l, St8sia1, St8sia4, St8sia6, Stab1, Stag1, Stag2,
Stag3, Stam, Stam2, Stambp, Stambpl1, Stap1, Stap2, Stard10, Stard3, Stard3nl, Stard4, Stard5, Stard6, Stard7, Stard8, Stard9, Stat3, Stat5a, Stat5b, Stat6, Stau1, Stau2, Stc1, Stc2, Steap1,
Steap2, Steap3, Steap4, Stfa1, Stfa2, Stfa2l1, Stfa3, Stil, Stim1, Stim2, Stimate, Sting1, Stip1, Stk10, Stk11, Stk11ip, Stk16, Stk17b, Stk24, Stk25, Stk26, Stk3, Stk32c, Stk35, Stk36,
Stk38, Stk38l, Stk39, Stk4, Stk40, Stkld1, Stmn1, Stmnd1, Stn1, Stom, Stoml1, Stoml2, Ston1, Ston2, Stox1, Stox2, Stpg1, Stpg2, Stra6, Strada, Stradb, Strap, Strbp, Strip1, Strip2,
Strn, Strn3, Strn4, Stt3a, Stt3b, Stub1, Stum, Stx11, Stx12, Stx16, Stx17, Stx18, Stx19, Stx1a, Stx2, Stx3, Stx4a, Stx5a, Stx6, Stx7, Stx8, Stxbp1, Stxbp2, Stxbp3, Stxbp4,
Stxbp5, Stxbp5l, Stxbp6, Styk1, Styx, Styxl1, Sub1, Sucla2, Suclg1, Suclg2, Suco, Suds3, Sufu, Sugct, Sugp1, Sugp2, Sugt1, Sulf1, Sulf2, Sult1a1, Sult1b1, Sult2b1, Sult6b1, Sumf1, Sumf2,
Sumo1, Sumo2, Sumo3, Sun1, Sun2, Suox, Supt16, Supt20, Supt3, Supt4a, Supt5, Supt6, Supt7l, Supv3l1, Surf1, Surf2, Surf4, Surf6, Susd1, Susd3, Susd4, Susd5, Susd6, Suv39h2, Suz12,
Sv2a, Sv2c, Sval1, Sval2, Svbp, Svil, Svip, Svop, Swap70, Swi5, Swsap1, Swt1, Syap1, Sybu, Syce2, Syde1, Syde2, Syf2, Syk, Sympk, Syn1, Syn3, Syncrip, Syndig1l, Syne2,
Syne3, Syne4, Syngap1, Syngr1, Syngr2, Syngr4, Synj1, Synj2, Synj2bp, Synm, Synpo, Synpo2, Synrg, Syp, Sypl1, Sys1, Syt1, Syt11, Syt12, Syt15, Syt2, Syt3, Syt5, Syt7, Syt8,
Syt9, Sytl1, Sytl3, Syvn1, Szrd1, Szt2, Tab1, Tab2, Tab3, Tac4, Tacc1, Tacc3, Taco1, Tada1, Tada2a, Tada2b, Tada3, Taf1, Taf10, Taf11, Taf12, Taf13, Taf15, Taf1a, Taf1b,
Taf1c, Taf1d, Taf3, Taf4, Taf4b, Taf5, Taf5l, Taf6, Taf6l, Taf7, Taf8, Taf9, Tafa2, Tafa3, Tagap, Tagln2, Tal1, Tal2, Taldo1, Tamalin, Tamm41, Tanc1, Tanc2, Tango2, Tank,
Taok1, Taok2, Taok3, Tap2, Tapbp, Tapbpl, Tapt1, Tarbp1, Tarbp2, Tardbp, Tarm1, Tars1, Tars2, Tars3, Tas1r1, Tasor, Tasor2, Tasp1, Tatdn1, Tatdn2, Tatdn3, Tax1bp1, Tax1bp3, Taz, Tbc1d1,
Tbc1d10a, Tbc1d10b, Tbc1d10c, Tbc1d12, Tbc1d13, Tbc1d14, Tbc1d15, Tbc1d16, Tbc1d17, Tbc1d19, Tbc1d2, Tbc1d20, Tbc1d22a, Tbc1d22b, Tbc1d23, Tbc1d24, Tbc1d25, Tbc1d2b, Tbc1d30, Tbc1d31, Tbc1d32, Tbc1d4, Tbc1d5, Tbc1d7, Tbc1d8,
Tbc1d8b, Tbc1d9, Tbc1d9b, Tbca, Tbcb, Tbcc, Tbccd1, Tbcd, Tbce, Tbcel, Tbck, Tbk1, Tbkbp1, Tbl1x, Tbl1xr1, Tbl2, Tbl3, Tbp, Tbpl1, Tbr1, Tbrg1, Tbrg4, Tbx15, Tbx18, Tbx19,
Tbx2, Tbx3, Tbx6, Tbxa2r, Tbxas1, Tc2n, Tcaf1, Tcaf3, Tcaim, Tcam1, Tcea1, Tcea2, Tceal9, Tceanc, Tceanc2, Tcerg1, Tcf12, Tcf15, Tcf19, Tcf24, Tcf25, Tcf3, Tcf4, Tcf7, Tcf7l2,
Tchp, Tcim, Tcirg1, Tcn2, Tcof1, Tcp1, Tcp11, Tcp11l1, Tcp11l2, Tcta, Tcte2, Tctn1, Tctn3, Tdg, Tdo2, Tdp1, Tdp2, Tdrd3, Tdrd5, Tdrd7, Tdrkh, Tead2, Tead3, Tec, Tecpr1,
Tecpr2, Tecr, Tedc1, Tedc2, Teddm1b, Teddm2, Tef, Tefm, Tek, Tekt1, Telo2, Ten1, Tenm3, Tenm4, Tent2, Tent4a, Tent4b, Tent5a, Tent5b, Tent5c, Tent5d, Tep1, Tepsin, Terb1, Terf1,
Terf2, Terf2ip, Tert, Tes, Tesc, Tesk1, Tesk2, Tesmin, Tespa1, Tet2, Tet3, Tex10, Tex14, Tex15, Tex19.1, Tex2, Tex22, Tex261, Tex264, Tex30, Tex52, Tex9, Tfam, Tfap2c, Tfap4,
Tfb1m, Tfb2m, Tfcp2, Tfcp2l1, Tfdp1, Tfdp2, Tfe3, Tfeb, Tfec, Tfg, Tfip11, Tfpi, Tfpt, Tfr2, Tfrc, Tg, Tgds, Tgfa, Tgfb1, Tgfb1i1, Tgfb2, Tgfb3, Tgfbi, Tgfbr1, Tgfbr2,
Tgfbr3, Tgfbrap1, Tgif1, Tgif2, Tgm1, Tgm2, Tgm4, Tgoln1, Tgs1, Tgtp1, Tgtp2, Th, Tha1, Thada, Thap1, Thap11, Thap12, Thap2, Thap3, Thap4, Thap7, Thbd, Thbs1, Thbs3, Thbs4,
Them4, Them6, Them7, Themis2, Thg1l, Thnsl1, Thnsl2, Thoc1, Thoc2, Thoc2l, Thoc3, Thoc6, Thoc7, Thop1, Thra, Thrap3, Thrb, Thsd1, Thsd4, Thsd7a, Thtpa, Thumpd1, Thumpd2, Thumpd3, Thy1,
Thyn1, Tia1, Tial1, Tiam1, Tiam2, Ticam1, Ticam2, Ticrr, Tie1, Tifa, Tifab, Tigar, Tigd2, Tigd3, Tigd5, Timcc, Timeless, Timm10, Timm10b, Timm13, Timm17a, Timm17b, Timm21, Timm22, Timm23,
Timm29, Timm44, Timm50, Timm8a1, Timm8b, Timm9, Timmdc1, Timp1, Timp2, Timp3, Timp4, Tinag, Tinagl1, Tinf2, Tiparp, Tipin, Tiprl, Tirap, Tjap1, Tjp1, Tjp2, Tjp3, Tk1, Tk2, Tkt,
Tlcd1, Tlcd2, Tlcd3a, Tlcd3b, Tlcd4, Tlcd5, Tle1, Tle2, Tle3, Tle4, Tle5, Tle6, Tlk1, Tlk2, Tll1, Tll2, Tln1, Tlnrd1, Tlr1, Tlr13, Tlr2, Tlr3, Tlr4, Tlr5, Tlr6,
Tlr7, Tlx2, Tm2d1, Tm2d2, Tm2d3, Tm4sf1, Tm4sf5, Tm6sf1, Tm6sf2, Tm7sf2, Tm7sf3, Tm9sf1, Tm9sf2, Tm9sf3, Tm9sf4, Tm9sf5, Tma16, Tma7, Tmbim1, Tmbim4, Tmbim6, Tmbim7, Tmc4, Tmc5, Tmc6,
Tmc7, Tmc8, Tmcc1, Tmcc2, Tmcc3, Tmco1, Tmco4, Tmco6, Tmed1, Tmed10, Tmed2, Tmed3, Tmed4, Tmed5, Tmed7, Tmed8, Tmed9, Tmeff1, Tmeff2, Tmem101, Tmem106a, Tmem106b, Tmem106c, Tmem107, Tmem108,
Tmem109, Tmem11, Tmem115, Tmem116, Tmem117, Tmem119, Tmem120a, Tmem120b, Tmem123, Tmem125, Tmem126a, Tmem126b, Tmem127, Tmem128, Tmem129, Tmem131, Tmem131l, Tmem132a, Tmem132d, Tmem132e, Tmem135, Tmem138, Tmem140, Tmem141, Tmem143,
Tmem144, Tmem147, Tmem14a, Tmem14c, Tmem150b, Tmem150c, Tmem151a, Tmem154, Tmem156, Tmem158, Tmem161a, Tmem161b, Tmem163, Tmem164, Tmem165, Tmem167, Tmem167b, Tmem168, Tmem169, Tmem170, Tmem170b, Tmem175, Tmem176a, Tmem176b, Tmem177,
Tmem178, Tmem179, Tmem179b, Tmem18, Tmem183a, Tmem184a, Tmem184b, Tmem184c, Tmem185a, Tmem185b, Tmem186, Tmem19, Tmem191, Tmem192, Tmem198, Tmem198b, Tmem201, Tmem203, Tmem204, Tmem205, Tmem208, Tmem209, Tmem210, Tmem212, Tmem214,
Tmem216, Tmem217, Tmem218, Tmem219, Tmem220, Tmem221, Tmem222, Tmem223, Tmem229b, Tmem230, Tmem231, Tmem234, Tmem237, Tmem238, Tmem238l, Tmem240, Tmem242, Tmem243, Tmem245, Tmem248, Tmem25, Tmem252, Tmem253, Tmem255b, Tmem256,
Tmem258, Tmem259, Tmem260, Tmem263, Tmem265, Tmem266, Tmem267, Tmem268, Tmem270, Tmem273, Tmem275, Tmem33, Tmem35b, Tmem38a, Tmem38b, Tmem39a, Tmem39b, Tmem40, Tmem41a, Tmem41b, Tmem42, Tmem43, Tmem44, Tmem45a, Tmem50a,
Tmem50b, Tmem51, Tmem53, Tmem54, Tmem59, Tmem60, Tmem62, Tmem63a, Tmem63b, Tmem64, Tmem65, Tmem67, Tmem68, Tmem69, Tmem70, Tmem71, Tmem79, Tmem80, Tmem82, Tmem86a, Tmem86b, Tmem87a, Tmem87b, Tmem89, Tmem8b,
Tmem9, Tmem91, Tmem94, Tmem97, Tmem98, Tmem9b, Tmf1, Tmie, Tmigd3, Tmod1, Tmod2, Tmod3, Tmod4, Tmpo, Tmppe, Tmprss11f, Tmprss11g, Tmprss13, Tmprss2, Tmprss4, Tmsb4x, Tmt1a, Tmt1a3, Tmtc1, Tmtc2,
Tmtc3, Tmtc4, Tmub1, Tmub2, Tmx1, Tmx2, Tmx3, Tmx4, Tnc, Tnf, Tnfaip1, Tnfaip2, Tnfaip3, Tnfaip8, Tnfaip8l1, Tnfaip8l3, Tnfrsf11a, Tnfrsf12a, Tnfrsf13b, Tnfrsf13c, Tnfrsf14, Tnfrsf18, Tnfrsf19, Tnfrsf1a, Tnfrsf1b,
Tnfrsf21, Tnfrsf22, Tnfrsf23, Tnfrsf26, Tnfrsf9, Tnfsf10, Tnfsf12, Tnfsf13, Tnfsf13b, Tnfsf14, Tnfsf18, Tnfsf8, Tnfsf9, Tnfsfm13, Tnik, Tnip1, Tnip2, Tnip3, Tnk1, Tnk2, Tnks, Tnks2, Tnnc1, Tnni1, Tnni2,
Tnni3, Tnnt1, Tnpo1, Tnpo2, Tnpo3, Tnrc18, Tnrc6a, Tnrc6b, Tnrc6c, Tns1, Tns2, Tns3, Tob1, Tob2, Toe1, Togaram1, Tollip, Tom1, Tom1l1, Tom1l2, Tomm20, Tomm22, Tomm34, Tomm40, Tomm40l,
Tomm5, Tomm6, Tomm7, Tomm70a, Tomt, Top1, Top1mt, Top2a, Top2b, Top3a, Top3b, Top6bl, Topbp1, Topors, Tor1a, Tor1aip1, Tor1aip2, Tor1b, Tor2a, Tor3a, Tor4a, Tox, Tox2, Tox3, Tox4,
Tpbg, Tpcn1, Tpcn2, Tpd52, Tpd52l1, Tpd52l2, Tpgs1, Tpgs2, Tph1, Tph2, Tpi1, Tpk1, Tpm1, Tpm2, Tpm3, Tpm4, Tpmt, Tpp1, Tpp2, Tppp, Tppp3, Tpr, Tpra1, Tprg1l, Tprkb,
Tprn, Tpsb2, Tpst1, Tpst2, Tpt1, Tpx2, Tra2a, Tra2b, Trabd, Trabd2b, Tradd, Traf1, Traf2, Traf3, Traf3ip2, Traf3ip3, Traf4, Traf5, Traf6, Traf7, Trafd1, Traip, Trak2, Tram1, Tram2,
Trank1, Trap1, Trappc1, Trappc10, Trappc11, Trappc12, Trappc13, Trappc14, Trappc2, Trappc2b, Trappc2l, Trappc3, Trappc4, Trappc6a, Trappc6b, Trappc8, Trappc9, Trav16, Trav16d-dv11, Trav6n-6, Trbv1, Trbv2, Trbv23, Trbv31, Trdmt1,
Trem1, Trem3, Treml2, Treml4, Treml6, Trex1, Trex2, Trf, Trgv6, Trgv7, Triap1, Trib1, Trib2, Trib3, Tril, Trim11, Trim12a, Trim12c, Trim13, Trim14, Trim15, Trim16, Trim17, Trim2, Trim21,
Trim23, Trim24, Trim25, Trim26, Trim27, Trim28, Trim3, Trim30a, Trim30b, Trim30d, Trim32, Trim34a, Trim35, Trim36, Trim37, Trim39, Trim41, Trim44, Trim45, Trim46, Trim47, Trim56, Trim59, Trim6, Trim65,
Trim67, Trim68, Trim72, Trim8, Trim80, Trim9, Trio, Triobp, Trip10, Trip11, Trip12, Trip13, Trip4, Triqk, Trir, Trit1, Trmo, Trmt1, Trmt10a, Trmt10b, Trmt10c, Trmt11, Trmt112, Trmt13, Trmt1l,
Trmt2a, Trmt2b, Trmt44, Trmt5, Trmt6, Trmt61a, Trmt9b, Trmu, Trnau1ap, Trnp1, Trnt1, Troap, Trp53, Trp53bp1, Trp53bp2, Trp53i11, Trp53i13, Trp53inp1, Trp53inp2, Trp53rka, Trp53rkb, Trpa1, Trpc3, Trpc4ap, Trpc6,
Trpc7, Trpm2, Trpm4, Trpm5, Trpm6, Trpm7, Trpm8, Trps1, Trpt1, Trpv2, Trpv3, Trpv4, Trrap, Trub1, Trub2, Tsacc, Tsc1, Tsc2, Tsc22d1, Tsc22d2, Tsc22d3, Tsc22d4, Tsen15, Tsen2, Tsen34,
Tsen54, Tsfm, Tsg101, Tsga10, Tshr, Tshz1, Tshz2, Tshz3, Tsku, Tsn, Tsnax, Tsnaxip1, Tspan1, Tspan12, Tspan13, Tspan14, Tspan15, Tspan17, Tspan18, Tspan31, Tspan32, Tspan33, Tspan4, Tspan5, Tspan6,
Tspan8, Tspan9, Tspear, Tspo, Tspoap1, Tspyl1, Tspyl2, Tspyl3, Tspyl4, Tsr1, Tsr2, Tsr3, Tssc4, Tssk6, Tst, Tstd1, Tstd2, Tstd3, Ttbk2, Ttc1, Ttc12, Ttc13, Ttc14, Ttc16, Ttc17,
Ttc19, Ttc21a, Ttc21b, Ttc22, Ttc23, Ttc27, Ttc28, Ttc29, Ttc3, Ttc32, Ttc33, Ttc34, Ttc38, Ttc39a, Ttc39b, Ttc39c, Ttc39d, Ttc4, Ttc41, Ttc5, Ttc7, Ttc7b, Ttc8, Ttc9, Ttc9b,
Ttc9c, Ttf1, Ttf2, Tti1, Tti2, Ttk, Ttl, Ttll1, Ttll10, Ttll11, Ttll12, Ttll13, Ttll3, Ttll4, Ttll5, Ttll6, Ttll7, Ttll8, Ttll9, Ttn, Ttpa, Ttpal, Ttyh1, Ttyh2, Ttyh3,
Tuba1a, Tuba1b, Tuba1c, Tuba4a, Tuba8, Tubb2a, Tubb2b, Tubb4b, Tubb5, Tubb6, Tubd1, Tube1, Tubg1, Tubg2, Tubgcp2, Tubgcp3, Tubgcp4, Tubgcp5, Tubgcp6, Tufm, Tuft1, Tulp2, Tulp3, Tulp4, Tusc1,
Tusc2, Tusc3, Tut1, Tut4, Tut7, Tvp23b, Twf1, Twf2, Twnk, Twsg1, Txk, Txlna, Txlnb, Txlng, Txn1, Txn2, Txndc11, Txndc12, Txndc15, Txndc16, Txndc17, Txndc5, Txndc9, Txnip, Txnl1,
Txnl4a, Txnl4b, Txnrd1, Txnrd2, Txnrd3, Tyms, Tyro3, Tyrobp, Tysnd1, Tyw1, Tyw2, Tyw3, Tyw5, Tzmp1, U2af1, U2af1l4, U2af2, U2surp, Uaca, Uap1, Uap1l1, Uba1, Uba2, Uba3, Uba5,
Uba52, Uba6, Uba7, Ubac1, Ubac2, Ubald1, Ubald2, Ubap1, Ubap2, Ubap2l, Ubash3a, Ubash3b, Ubb, Ubc, Ube2a, Ube2b, Ube2c, Ube2d1, Ube2d2a, Ube2d3, Ube2e1, Ube2e2, Ube2e3, Ube2f, Ube2g1,
Ube2g2, Ube2h, Ube2i, Ube2j1, Ube2j2, Ube2k, Ube2l3, Ube2l6, Ube2m, Ube2n, Ube2o, Ube2q1, Ube2q2, Ube2ql1, Ube2r2, Ube2s, Ube2t, Ube2v1, Ube2v2, Ube2w, Ube2z, Ube3a, Ube3b, Ube3c, Ube3d,
Ube4a, Ube4b, Ubfd1, Ubiad1, Ubl3, Ubl4a, Ubl5, Ubl7, Ublcp1, Ubn1, Ubn2, Ubox5, Ubp1, Ubqln1, Ubqln2, Ubqln4, Ubr1, Ubr2, Ubr3, Ubr4, Ubr5, Ubr7, Ubtd1, Ubtd2, Ubxn1,
Ubxn10, Ubxn11, Ubxn2a, Ubxn2b, Ubxn4, Ubxn6, Ubxn7, Ubxn8, Uchl1, Uchl3, Uchl5, Uck1, Uck2, Uckl1, Ucp2, Uevld, Ufc1, Ufd1, Ufl1, Ufm1, Ufsp1, Ufsp2, Ugcg, Ugdh, Uggt1,
Uggt2, Ugp2, Ugt1a1, Ugt1a6a, Uhmk1, Uhrf1, Uhrf2, Uimc1, Ulbp1, Ulbp3, Ulk1, Ulk2, Ulk3, Ulk4, Umad1, Umps, Unc119, Unc13a, Unc13b, Unc13d, Unc45a, Unc45b, Unc50, Unc5a, Unc5b,
Unc5cl, Unc79, Unc93b1, Ung, Unk, Unkl, Upb1, Upf1, Upf2, Upf3a, Upf3b, Upk1a, Upk1b, Upp1, Upp2, Uprt, Uqcc1, Uqcc2, Uqcc3, Uqcc4, Uqcc5, Uqcc6, Uqcr10, Uqcr11, Uqcrb,
Uqcrc1, Uqcrc2, Uqcrfs1, Uqcrh, Uqcrq, Urb1, Urb2, Urgcp, Uri1, Urm1, Urod, Uros, Usb1, Use1, Usf1, Usf2, Usf3, Ush1g, Ushbp1, Uso1, Usp1, Usp10, Usp11, Usp12, Usp14,
Usp15, Usp16, Usp17lb, Usp18, Usp19, Usp2, Usp20, Usp21, Usp22, Usp24, Usp25, Usp27x, Usp28, Usp3, Usp30, Usp31, Usp32, Usp33, Usp34, Usp35, Usp36, Usp37, Usp38, Usp39, Usp4,
Usp40, Usp42, Usp43, Usp44, Usp45, Usp46, Usp47, Usp48, Usp49, Usp5, Usp53, Usp54, Usp6nl, Usp8, Usp9x, Uspl1, Ust, Utp11, Utp14a, Utp14b, Utp15, Utp18, Utp20, Utp23, Utp25,
Utp3, Utp4, Utp6, Uvrag, Uvssa, Uxs1, Uxt, Vac14, Vamp1, Vamp2, Vamp3, Vamp4, Vamp5, Vamp8, Vangl1, Vangl2, Vapa, Vapb, Vars1, Vash1, Vash2, Vasp, Vat1, Vav1, Vav2,
Vav3, Vax2, Vcam1, Vcan, Vcf1, Vcf2, Vcl, Vcp, Vcpip1, Vcpkmt, Vdac1, Vdac2, Vdac3, Vegfa, Vegfb, Vegfc, Vezf1, Vezt, Vgf, Vgll3, Vgll4, Vhl, Vill, Vim, Vip,
Vipas39, Vipr1, Vipr2, Virma, Vkorc1, Vkorc1l1, Vldlr, Vma12, Vma21, Vma22, Vmac, Vmn1r167, Vmn1r4, Vmn2r26, Vmp1, Vnn3, Vopp1, Vpreb1a, Vps11, Vps13a, Vps13b, Vps13c, Vps13d, Vps16, Vps18,
Vps25, Vps26a, Vps26b, Vps26c, Vps28, Vps29, Vps33a, Vps33b, Vps35, Vps35l, Vps36, Vps37a, Vps37b, Vps37c, Vps37d, Vps39, Vps41, Vps45, Vps4a, Vps4b, Vps50, Vps51, Vps52, Vps53, Vps54,
Vps72, Vps8, Vps9d1, Vrk1, Vrk2, Vrk3, Vsig10, Vsig10l, Vsig10l2, Vsig8, Vsir, Vstm2a, Vstm4, Vstm5, Vta1, Vtcn1, Vti1a, Vti1b, Vwa1, Vwa2, Vwa3a, Vwa3b, Vwa5a, Vwa8, Vwc2,
Vwf, Wac, Wapl, Wars1, Wars2, Was, Wasf1, Wasf2, Washc1, Washc2, Washc3, Washc4, Washc5, Wasl, Wbp1, Wbp11, Wbp1l, Wbp2, Wbp4, Wdcp, Wdfy1, Wdfy2, Wdfy3, Wdfy4, Wdhd1,
Wdpcp, Wdr1, Wdr11, Wdr12, Wdr13, Wdr17, Wdr18, Wdr19, Wdr24, Wdr25, Wdr26, Wdr3, Wdr31, Wdr33, Wdr35, Wdr36, Wdr37, Wdr38, Wdr4, Wdr41, Wdr43, Wdr44, Wdr45, Wdr45b, Wdr46,
Wdr47, Wdr48, Wdr5, Wdr53, Wdr54, Wdr55, Wdr59, Wdr5b, Wdr6, Wdr62, Wdr7, Wdr70, Wdr73, Wdr74, Wdr75, Wdr76, Wdr77, Wdr81, Wdr82, Wdr83, Wdr83os, Wdr89, Wdr90, Wdr91, Wdr93,
Wdsub1, Wdtc1, Wee1, Wfdc15a, Wfdc15b, Wfdc17, Wfdc2, Wfdc3, Wfs1, Whamm, Whr1, Whrn, Wif1, Wipf1, Wipf2, Wipf3, Wipi1, Wipi2, Wiz, Wls, Wnk1, Wnk2, Wnk4, Wnt1, Wnt10b,
Wnt11, Wnt16, Wnt2, Wnt2b, Wnt3, Wnt5a, Wnt6, Wnt7a, Wnt7b, Wnt9a, Wnt9b, Wrap53, Wrap73, Wrn, Wrnip1, Wsb1, Wsb2, Wscd1, Wtap, Wtip, Wwc1, Wwc2, Wwox, Wwp1, Wwp2,
Wwtr1, Xab2, Xaf1, Xbp1, Xdh, Xiap, Xirp1, Xk, Xkr5, Xkr6, Xkr8, Xkr9, Xndc1, Xntrpc, Xpa, Xpc, Xpnpep1, Xpnpep2, Xpnpep3, Xpo1, Xpo4, Xpo5, Xpo6, Xpo7, Xpot,
Xpr1, Xrcc1, Xrcc2, Xrcc3, Xrcc4, Xrcc5, Xrcc6, Xrn1, Xrn2, Xrra1, Xtbd1, Xxylt1, Xylb, Xylt1, Xylt2, Yae1d1, Yaf2, Yap1, Yars1, Yars2, Ybey, Ybx1, Ybx3, Ydjc, Yeats2,
Yeats4, Yes1, Yif1a, Yif1b, Yipf1, Yipf2, Yipf3, Yipf4, Yipf5, Yipf6, Yjefn3, Yju2, Yju2b, Ykt6, Ylpm1, Yme1l1, Ypel1, Ypel2, Ypel3, Ypel5, Yrdc, Ythdc1, Ythdf1, Ythdf2, Ythdf3,
Ywhab, Ywhae, Ywhag, Ywhah, Ywhaq, Ywhaz, Yy1, Yy2, Zap70, Zbed3, Zbed4, Zbed6, Zbp1, Zbtb1, Zbtb10, Zbtb11, Zbtb12, Zbtb14, Zbtb16, Zbtb17, Zbtb18, Zbtb2, Zbtb20, Zbtb21, Zbtb22,
Zbtb24, Zbtb25, Zbtb26, Zbtb3, Zbtb32, Zbtb33, Zbtb34, Zbtb35, Zbtb37, Zbtb38, Zbtb39, Zbtb4, Zbtb40, Zbtb41, Zbtb42, Zbtb43, Zbtb44, Zbtb45, Zbtb46, Zbtb48, Zbtb49, Zbtb5, Zbtb6, Zbtb7a, Zbtb7b,
Zbtb7c, Zbtb8os, Zbtb9, Zc2hc1a, Zc3h10, Zc3h11a, Zc3h12a, Zc3h12b, Zc3h12c, Zc3h12d, Zc3h13, Zc3h14, Zc3h15, Zc3h18, Zc3h3, Zc3h4, Zc3h6, Zc3h7a, Zc3h8, Zc3hav1, Zc3hc1, Zc4h2, Zcchc10, Zcchc14, Zcchc17,
Zcchc2, Zcchc24, Zcchc3, Zcchc4, Zcchc7, Zcchc8, Zcchc9, Zcrb1, Zcwpw1, Zdhhc12, Zdhhc13, Zdhhc15, Zdhhc16, Zdhhc17, Zdhhc18, Zdhhc2, Zdhhc20, Zdhhc21, Zdhhc23, Zdhhc24, Zdhhc3, Zdhhc4, Zdhhc5, Zdhhc6, Zdhhc7,
Zdhhc8, Zdhhc9, Zeb1, Zeb2, Zer1, Zfand1, Zfand2a, Zfand2b, Zfand3, Zfand4, Zfand5, Zfand6, Zfas1, Zfat, Zfc3h1, Zfhx2, Zfhx3, Zfp1, Zfp1003, Zfp1006, Zfp101, Zfp105, Zfp106, Zfp11, Zfp110,
Zfp111, Zfp112, Zfp113, Zfp114, Zfp119a, Zfp119b, Zfp12, Zfp120, Zfp128, Zfp13, Zfp141, Zfp142, Zfp143, Zfp146, Zfp148, Zfp157, Zfp160, Zfp169, Zfp174, Zfp180, Zfp182, Zfp184, Zfp185, Zfp189, Zfp2,
Zfp202, Zfp207, Zfp212, Zfp213, Zfp217, Zfp219, Zfp229, Zfp235, Zfp236, Zfp239, Zfp24, Zfp248, Zfp251, Zfp26, Zfp260, Zfp263, Zfp266, Zfp267, Zfp268, Zfp27, Zfp273, Zfp275, Zfp276, Zfp277, Zfp28,
Zfp280b, Zfp280c, Zfp280d, Zfp281, Zfp287, Zfp292, Zfp30, Zfp300, Zfp316, Zfp318, Zfp319, Zfp322a, Zfp324, Zfp326, Zfp329, Zfp334, Zfp335, Zfp341, Zfp346, Zfp35, Zfp354b, Zfp354c, Zfp358, Zfp36, Zfp366,
Zfp367, Zfp369, Zfp36l1, Zfp36l2, Zfp37, Zfp382, Zfp383, Zfp384, Zfp385a, Zfp385b, Zfp385c, Zfp386, Zfp39, Zfp395, Zfp397, Zfp398, Zfp40, Zfp407, Zfp408, Zfp41, Zfp410, Zfp414, Zfp418, Zfp420, Zfp422,
Zfp423, Zfp426, Zfp428, Zfp429, Zfp438, Zfp442, Zfp444, Zfp446, Zfp451, Zfp455, Zfp456, Zfp457, Zfp458, Zfp46, Zfp462, Zfp467, Zfp472, Zfp473, Zfp493, Zfp503, Zfp507, Zfp51, Zfp511, Zfp512, Zfp512b,
Zfp513, Zfp516, Zfp518a, Zfp518b, Zfp521, Zfp523, Zfp524, Zfp526, Zfp532, Zfp536, Zfp54, Zfp551, Zfp553, Zfp558, Zfp560, Zfp563, Zfp566, Zfp568, Zfp574, Zfp575, Zfp579, Zfp58, Zfp580, Zfp583, Zfp592,
Zfp593, Zfp595, Zfp597, Zfp598, Zfp599, Zfp60, Zfp605, Zfp606, Zfp607b, Zfp608, Zfp609, Zfp61, Zfp612, Zfp617, Zfp62, Zfp622, Zfp623, Zfp628, Zfp629, Zfp637, Zfp638, Zfp639, Zfp64, Zfp641, Zfp644,
Zfp646, Zfp65, Zfp652, Zfp653, Zfp655, Zfp658, Zfp661, Zfp663, Zfp664, Zfp667, Zfp668, Zfp672, Zfp677, Zfp68, Zfp687, Zfp688, Zfp689, Zfp69, Zfp691, Zfp692, Zfp696, Zfp697, Zfp7, Zfp703, Zfp704,
Zfp706, Zfp707, Zfp708, Zfp709, Zfp710, Zfp712, Zfp715, Zfp719, Zfp729a, Zfp729b, Zfp738, Zfp740, Zfp746, Zfp747, Zfp747l1, Zfp748, Zfp750, Zfp758, Zfp759, Zfp760, Zfp763, Zfp764, Zfp764l1, Zfp768, Zfp770,
Zfp771, Zfp777, Zfp784, Zfp786, Zfp787, Zfp788, Zfp790, Zfp791, Zfp800, Zfp804b, Zfp808, Zfp809, Zfp810, Zfp819, Zfp82, Zfp821, Zfp825, Zfp827, Zfp830, Zfp839, Zfp84, Zfp846, Zfp85, Zfp850, Zfp865,
Zfp866, Zfp867, Zfp868, Zfp87, Zfp871, Zfp872, Zfp874a, Zfp874b, Zfp879, Zfp882, Zfp9, Zfp90, Zfp91, Zfp93, Zfp930, Zfp932, Zfp933, Zfp935, Zfp937, Zfp938, Zfp94, Zfp940, Zfp942, Zfp943, Zfp944,
Zfp945, Zfp946, Zfp948, Zfp949, Zfp950, Zfp951, Zfp953, Zfp954, Zfp956, Zfp958, Zfp959, Zfp960, Zfp961, Zfp971, Zfp974, Zfp975, Zfp982, Zfp984, Zfp985, Zfp994, Zfp995, Zfpl1, Zfpm1, Zfr, Zfr2,
Zfx, Zfyve1, Zfyve16, Zfyve19, Zfyve26, Zfyve27, Zfyve28, Zfyve9, Zgpat, Zgrf1, Zhx1, Zhx2, Zhx3, Zic4, Zik1, Zkscan1, Zkscan14, Zkscan16, Zkscan17, Zkscan2, Zkscan3, Zkscan4, Zkscan5, Zkscan6, Zkscan8,
Zmat1, Zmat2, Zmat3, Zmat5, Zmiz1, Zmiz2, Zmpste24, Zmym1, Zmym2, Zmym3, Zmym4, Zmym5, Zmym6, Zmynd10, Zmynd11, Zmynd12, Zmynd15, Zmynd19, Zmynd8, Znfx1, Zng1, Znhit1, Znhit2, Znhit3, Znhit6,
Znrd2, Znrf1, Znrf2, Znrf3, Zpbp, Zpbp2, Zpr1, Zranb1, Zranb2, Zranb3, Zrsr2, Zrsr2-ps1, Zscan10, Zscan12, Zscan2, Zscan20, Zscan21, Zscan22, Zscan25, Zscan26, Zscan29, Zswim1, Zswim2, Zswim3, Zswim4,
Zswim5, Zswim6, Zswim7, Zswim8, Zswim9, Zup1, Zw10, Zwilch, Zwint, Zxdc, Zyg11a, Zyg11b, Zyx, Zzef1, Zzz3
